SLK (STE20 like kinase)
Homo sapiens, KEA3, STRING library

Content: functional partners from STRING

Associated proteins (470):
STBD1, ARHGEF1, NUAK1, CASP3, MAP4K3, RPS6KB1, PLEKHG3, BTAF1, PDS5A, PDZK1, CDC7, SKP1, ISYNA1, SCFD1, NOS1AP, PPP1CB, ADIPOQ, CD2, MARCHF7, ABHD8, PDP1, WASHC4, LAMTOR3, MSC, PHKA2,
AGTR2, SLTM, YAP1, PTEN, STRADA, BET1, MELK, SENP6, SH3BP5L, KHDRBS1, TSC2, BCLAF1, MST1, ADH4, ERBIN, UBR5, APLF, MOB1A, CMKLR2, LTN1, FASLG, PLBD1, RASA1, ALPK1, RBM25,
STK39, CSRNP1, SIRT4, STRA8, INS, PTK2B, SCAF11, CSF1R, CCNB2, BRF1, SFRP4, KIF5B, FYN, NONO, GABARAPL1, KIF21A, CTLA4, NEDD4L, SMARCA2, MTOR, BRAF, ARHGAP32, CHEK2, ADH1A, GPR180,
KTN1, H4C16, TMCO1, STXBP3, CDK1, H4C1, MAP3K5, STAG1, MAP2K5, ROCK1, FAM117B, ZNF622, CD74, SEC24B, SIRT1, MED28, TAOK3, ATG13, H4C11, TNK2, BNIP2, GEMIN6, THRAP3, ARRDC4, PPP4R3B,
H4C9, ZC3H12A, SH2D3A, NSMCE2, KSR2, ACVRL1, ATG14, PXN, MTNAP1, OSBPL3, BET1L, FOXO1, CHMP2B, ATP2B1, PTPA, GEMIN7, SKAP1, ATP1A4, FOXP3, SHOC2, HAUS3, SIRT5, CPNE3, SRC, TRIAP1,
SP3, AKT1, CRY1, CD1A, C16orf95, RALBP1, XRN1, PHIP, NHERF1, PITHD1, HMGCR, GAK, DAP, H4C5, RTN4RL1, MAP2K2, PCM1, LOC102724560, ST20-MTHFS, OGA, HUNK, CDR1, VPS26A, SNPH, TTK,
RAB21, STK26, CTNND1, CHD1, CCDC28B, YWHAZ, MLST8, EZR, EPS8, WAS, RDX, REPIN1, FNIP1, LATS1, CTNNB1, PIK3R3, EPS8L3, NUP85, SNRNP27, TSNAX, FLRT3, HDAC2, RB1CC1, PKN2, EFS,
ACAP2, HAND1, HDAC1, SIRT6, PRKAA2, PRKAG1, NOTCH1, ADRA1D, YES1, MTHFS, DBF4B, H4C13, AIDA, NUAK2, CAMKK2, KLF3, H2BC21, HK2, TNRC6B, MAPT, MICU2, TM4SF4, FRMD4A, TAS1R3, SPRED1,
TM9SF3, CCDC120, MAP4K2, RASSF7, CMPK1, TAOK1, RNF170, ORC2, SIK1, ATP11B, STAG2, PRP4K, MLXIPL, ABI3, DMAP1, MRPL43, ROCK2, WBP11, SUPT20H, DUSP5, ATRX, HSPA4, MED29, SIRT2, MORC3,
EPS8L1, XPO1, PLK5, KSR1, HDAC8, PLEKHF2, LEP, PJA2, AGXT, DPP3, IL2, NAA50, CBL, NHERF2, H4C6, PRKAG3, HSP90AA1, TMED7, MAP2K1, SOD2, GNAI3, OXSR1, ARRDC3, PLK1, MBP,
NIN, UBE2E2, TAOK2, PRKAB2, ULK1, HMGA1, ATN1, DAW1, WDTC1, CHUK, TRAPPC8, MARK3, PDS5B, MSRB2, FLCN, LIMK1, EPS8L2, TMEM70, MAP2K7, MGAM, KAT2A, PRKD3, STK11, TESK1, SERINC1,
NSFL1C, RHEB, SMARCB1, MOB1B, DAXX, CDC25C, PRKAA1, CDC42, RAF1, ESRP1, PRKAG2, KAT2B, RAB25, SLC44A1, OSBPL8, HDAC3, PTPRG, SIRT7, LINC01587, SLC2A4, GNAI2, WIPI1, H4C3, PPP1R12A, SNRK,
LIPE, MAPKAPK5, PRKCD, GOLPH3, CCNC, MAP4K1, NFE2L2, AGRP, UHRF2, ADIPOR2, LMNA, SIRT3, CD34, SMARCA4, RAB18, ARRDC5, HSD17B1, SH3BP5, H4C12, JMJD1C, UBR3, ABI1, TPR, SMARCA5, SFN,
SACM1L, SGPP1, VPS4B, ADAM15, WARS1, KLHL2, SNX13, SP100, ARAF, HDAC5, EXOC1, YWHAB, USP8, ATR, EPM2A, MARK2, PRKCQ, UGP2, CDC25B, CSNK1G3, PSMC6, ARPP19, MCMBP, SIK2, CLSTN1,
H4C8, DNAJC6, RPTOR, HIRA, MIF, EPHB3, SETD1A, GPD1, NR3C1, CLIC1, RBFOX2, PAICS, INAVA, SMNDC1, SLC44A4, GPHA2, TP53, NUP133, LGALS4, SIX5, NEURL4, TREH, CAB39, SUPT7L, PFKM,
MTMR6, MRGPRF, CIMAP1A, HEY2, SAG, MAP4K5, ATAD1, DR1, KEAP1, HINT2, RAP2C, ATP1A1, JUN, CBLB, IL17A, TRIM33, H4C15, A1BG-AS1, STK38L, DEK, SLC44A3, TBK1, GABARAPL2, BTBD1, NF2,
FYB1, ADH1B, H3-7, MAP4, CREB1, ABI2, AIP, PPP6C, HIPK3, RABL2A, WIPI2, STK24, RBM8A, AGL, MISP, GOLGA4, CHD7, H4C14, GCK, TPSAB1, CUL5, BAZ1A, RRAGC, USP15, ADK,
ATM, MSN, DUSP11, PODXL, PPARGC1A, HGS, SMARCA1, EPHA1, FOXO3, PRKAB1, BRSK2, NIPBL, ESRP2, FRMD4B, CDKN1B, DAPK3, SLC44A5, PPP1R2, ARL8B, NHLRC1, H4C4, GCM2, H4C2, RPN1, SCYL2,
MOB2, ARRDC1, HK1, HGH1, ENAH, RAI14, PPP1R14A, ATIC, ANKRD12, PTBP3, CDC42BPA, CTDP1, MYC, DECR1, SLC44A2, CD38, UBA3, EIF3B, SPOUT1, TTC4
